Cell type: B cell, Lung, Lung Cancer
Species: Homo sapiens
Database: CellMarker 2.0
Cell Ontology: CL:0000236
Papers: Lung cancer scRNA-seq and lipidomics reveal aberrant lipid metabolism for early-stage diagnosis. Science translational medicine 2022 (PMID 35108060) | Single-Cell RNA Sequencing in Lung Cancer: Revealing Phenotype Shaping of Stromal Cells in the Microenvironment. Frontiers in immunology 2022 (PMID 35126365)
Tissue: Lung
Condition: Lung Cancer

Marker genes (2):
- CD19 (CD19 molecule): review (PMID 35126365)
- MS4A1 (membrane spanning 4-domains A1): reported as CD20; experiment (PMID 35108060); review (PMID 35126365)
